Organism: Homo sapiens
Source: Harmonizome dataset GeneSigDB Published Gene Signatures
Set type: PubMedID
Association: gene-PubMedID associations by PubMedID of publication reporting gene signature
Measurement: association by data aggregation

Genes (48):
- ROCK2 (Rho associated coiled-coil containing protein kinase 2)
- PLAGL1 (PLAG1 like zinc finger 1)
- UPF3B (UPF3B regulator of nonsense mediated mRNA decay)
- KITLG (KIT ligand)
- SMC4 (structural maintenance of chromosomes 4)
- SMC2 (structural maintenance of chromosomes 2)
- ATP13A3 (ATPase 13A3)
- PSIP1 (PC4 and SRSF1 interacting protein 1)
- CFH (complement factor H)
- CACYBP (calcyclin binding protein)
- TCEA1 (transcription elongation factor A1)
- SMARCA5 (SNF2 related chromatin remodeling ATPase 5)
- WSB1 (WD repeat and SOCS box containing 1)
- NOP58 (NOP58 ribonucleoprotein)
- SMC3 (structural maintenance of chromosomes 3)
- ABHD16A (abhydrolase domain containing 16A, phospholipase)
- HNRNPH1 (heterogeneous nuclear ribonucleoprotein H1)
- SH3BGRL (SH3 domain binding glutamate rich protein like)
- KTN1 (kinectin 1)
- CASP8AP2 (caspase 8 associated protein 2)
- REV3L (REV3 like, DNA directed polymerase zeta catalytic subunit)
- KLK3 (kallikrein related peptidase 3)
- KDM1B (lysine demethylase 1B)
- DDX3X (DEAD-box helicase 3 X-linked)
- HNRNPM (heterogeneous nuclear ribonucleoprotein M)
- TPR (translocated promoter region, nuclear basket protein)
- PAXBP1 (PAX3 and PAX7 binding protein 1)
- HAUS3 (HAUS augmin like complex subunit 3)
- KLRK1 (killer cell lectin like receptor K1)
- ALCAM (activated leukocyte cell adhesion molecule)
- YTHDC1 (YTH N6-methyladenosine RNA binding protein C1)
- ESF1 (ESF1 nucleolar pre-rRNA processing protein)
- FMR1 (fragile X messenger ribonucleoprotein 1)
- TPM4 (tropomyosin 4)
- GBP3 (guanylate binding protein 3)
- COX20 (cytochrome c oxidase assembly factor COX20)
- COP1 (COP1 E3 ubiquitin ligase)
- ZMYM6 (zinc finger MYM-type containing 6)
- TAF1D (TATA-box binding protein associated factor, RNA polymerase I subunit D)
- KIF5B (kinesin family member 5B)
- SSR3 (signal sequence receptor subunit 3)
- HMGB2 (high mobility group box 2)
- EIF3A (eukaryotic translation initiation factor 3 subunit A)
- COL4A5 (collagen type IV alpha 5 chain)
- TMPO (thymopoietin)
- SEPTIN7 (septin 7)
- CFHR2 (complement factor H related 2)
- HELLS (helicase, lymphoid specific)

Gene set: 15906272-Table5
Study: PMID:15906272
Link: http://genesigdb.org/genesigdb/signaturedetail.jsp?signatureId=15906272-Table5
